TG(18:0/24:0/20:3n6)
Homo sapiens, Harmonizome dataset HMDB Metabolites of Enzymes

Link: http://www.hmdb.ca/metabolites/HMDB44845
Set type: metabolite
Association: protein-metabolite associations by manual literature curation
Measurement: association by literature curation

Genes (34):
APOA1, APOA4, APOA5, APOB, APOC3, APOE, CD36, CEL, CES1, CETP, CPT1A, CPT1B, CPT2, DGAT1, DGAT2, LIPA, LIPC, LIPE, LIPF, LIPG, LPL, MGLL, MOGAT1, MOGAT2, MOGAT3,
MTTP, P4HB, PLB1, PNLIP, PNLIPRP1, PNLIPRP2, PNPLA3, PNPLA4, SLC27A1
